# positive regulation of T cell mediated cytotoxicity

Organism: Macaca mulatta
Source: Gene Ontology annotations
Aspect: biological process
Evidence codes: IBA biological aspect of ancestor; IEA electronic annotation; ISS sequence or structural similarity

Any process that activates or increases the frequency, rate or extent of T cell mediated cytotoxicity.

Genes annotated directly (3):
- MAMU-F (major histocompatibility complex, class I, F): involved in, IBA; IEA
- FADD (Fas associated via death domain): involved in, IEA; ISS
- MAMU-E (major histocompatibility complex, class I, E): involved in, IBA; IEA

Genes annotated directly: involved in, IBA (23):
- CD1E (CD1e molecule)
- LOC719702 (HLA class I histocompatibility antigen, B-46 alpha chain-like)
- LOC100426197 (class I histocompatibility antigen, Gogo-B*0101 alpha chain)
- A0A5F8AGU7
- LOC694466 (UL16-binding protein 2)
- LOC694135 (UL16-binding protein 3)
- A0A5F7Z919
- LOC720132
- LOC106995452 (saoe class I histocompatibility antigen, A alpha chain-like)
- AZGP1 (alpha-2-glycoprotein 1, zinc-binding)
- H9H333
- LOC694076 (UL16-binding protein 6)
- LOC106998081 (UL-16 binding protein 5)
- A0A5F8A6E2
- CD1D (CD1d molecule)
- LOC694600 (UL16-binding protein 2)
- H9H2Y6
- LOC694372 (class I histocompatibility antigen, Gogo-B*0103 alpha chain-like)
- CD1C (CD1c molecule)
- CD1B (CD1b molecule)
- LOC694341 (UL16-binding protein 1)
- CD1A (CD1a molecule)
- MAMU-A3 (major histocompatibility complex, class I, A)

Genes annotated directly: involved in, IEA (6):
- IL12A (interleukin 12A)
- CYRIB (CYFIP related Rac1 interactor B)
- IL12B (interleukin 12B)
- STX7 (syntaxin 7)
- IL23A (interleukin 23 subunit alpha)
- MAMU-DRA (major histocompatibility complex, class II, DR alpha)

Further genes annotated to more specific terms (5):
LOC714190, MR1, NECTIN2, PVR, SLC22A13

Identifier: GO:0001916
Synonyms: positive regulation of T cell mediated apoptosis; positive regulation of T cell mediated cell death; positive regulation of T cell mediated cell killing; positive regulation of T lymphocyte mediated cytotoxicity; positive regulation of T-cell mediated apoptosis; positive regulation of T-cell mediated cell death
Parent terms: is a positive regulation of leukocyte mediated cytotoxicity; is a regulation of T cell mediated cytotoxicity; is a positive regulation of T cell mediated immunity
Regulates: positively regulates T cell mediated cytotoxicity
Child terms with annotated genes: positive regulation of T cell mediated cytotoxicity directed against tumor cell target (2); susceptibility to T cell mediated cytotoxicity (3)
